Rhodococcus equi 103S: curated Gene Ontology annotations
Source: UniProt-GOA
Evidence codes: EXP inferred from experiment; IDA direct assay

extracellular region (cellular component, GO:0005576)
- REQ_38260 (Endoglycoceramidase I): located in, EXP PMID:28179425

endoglycosylceramidase activity (molecular function, GO:0047876)
- REQ_38260: enables, IDA PMID:28179425

galactosylceramide catabolic process (biological process, GO:0006683)
- REQ_38260: involved in, IDA PMID:28179425
